GO term: cAMP-dependent protein kinase complex
Species: Nakaseomyces glabratus CBS 138
Database: Gene Ontology annotations
Description: An enzyme complex, composed of regulatory and catalytic subunits, that catalyzes protein phosphorylation. Inactive forms of the enzyme have two regulatory chains and two catalytic chains; activation by cAMP produces two active catalytic monomers and a regulatory dimer.
Identifier: GO:0005952
Synonyms: 3',5' cAMP-dependent protein kinase complex; 3',5'-cAMP-dependent protein kinase complex; adenosine 3',5'-cyclophosphate-dependent protein kinase complex; cyclic AMP-dependent protein kinase complex
Parent terms: is a intracellular protein-containing complex; is a serine/threonine protein kinase complex
Aspect: cellular component
Evidence codes: IEA electronic annotation

Genes annotated directly (1):
- BCY1 (cAMP-dependent protein kinase regulatory subunit BCY1): part of, IEA
